# tRNA C3-cytosine methylation

Organism: Drosophila melanogaster
Source: Gene Ontology annotations
Aspect: biological process
Evidence codes: IBA biological aspect of ancestor

The process whereby a cytosine in a tRNA is methylated at position 3 of the cytosine.

Genes annotated directly (1):
- CG8097 (uncharacterized protein): involved in, IBA

Identifier: GO:0106217
Parent terms: is a tRNA methylation
